# intestinal pseudo-obstruction

Organism: Caenorhabditis elegans
Source: Alliance of Genome Resources disease annotations
Evidence codes: IEA electronic annotation

A colonic disease that is characterized by bowel obstruction resulting from impairment of the muscle contractions that move food through the digestive tract.

Associated genes (5):
- ceh-63 (Homeobox protein ceh-63): implicated via orthology, IEA based on Tlx2 (Mmu)
- daf-18 (Phosphatidylinositol 3,4,5-trisphosphate 3-phosphatase and dual-specificity protein phosphatase daf-18): implicated via orthology, IEA based on Pten (Mmu)
- nmy-1 (Myosin-11): implicated via orthology, IEA based on MYH11 (Hsa)
- nmy-2 (Myosin-11): implicated via orthology, IEA based on MYH11 (Hsa)
- npp-19 (Nucleoporin NUP35): implicated via orthology, IEA based on Nup35 (Mmu)

Further genes annotated to more specific terms (6):
fln-1, gar-3, let-23, mlc-4, rnr-2, tmd-2

Identifier: DOID:0080072
Synonyms: chronic idiopathic intestinal pseudo-obstruction; chronic intestinal pseudo-obstruction; chronic intestinal pseudoobstruction; deficiency of argyrophil myenteric plexus; enteric neuropathy; familial visceral neuropathy, autosomal recessive
Parent terms: is a colonic disease; is a ileus; is a nervous system disease
Child terms with annotated genes: megacystis-microcolon-intestinal hypoperistalsis syndrome (5); mitochondrial DNA depletion syndrome 8A (1); neuronal intestinal dysplasia type A (1); X-linked chronic idiopathic intestinal pseudo-obstruction (1); Familial Visceral Myopathy (5)
